Organism: Homo sapiens
Source: GenCC gene-disease validity submissions

Genes (1):
- SMARCAL1 (SNF2 related chromatin remodeling annealing helicase 1): strong (autosomal dominant, ClinGen) PMID:32371905 PMID:36656928

Disease: SMARCAL1-related tumor predisposition
Identifier: MONDO:1060247
